Cerebral hypomyelination
Homo sapiens, Enrichr library DisGeNET

Set type: genes associated with a disease
Resource: https://www.disgenet.org

Genes (15):
ADSL, BCAP31, EIF2B1, EIF2B2, EIF2B3, EIF2B4, EIF2B5, GJC2, HYCC1, POLR3B, RUBCN, SLC25A12, SOX10, STXBP1, VPS11
